GO0016042 lipid catabolic process
Homo sapiens, miEAA, miRWalk GO mature

microRNAs (54):
hsa-miR-24-3p, hsa-miR-99a-5p, hsa-miR-15b-5p, hsa-miR-744-5p, hsa-miR-29a-3p, hsa-miR-100-5p, hsa-miR-423-5p, hsa-miR-92a-3p, hsa-miR-9-5p, hsa-miR-16-5p, hsa-miR-10b-5p, hsa-miR-1-3p, hsa-miR-339-5p, hsa-miR-186-5p, hsa-miR-615-3p, hsa-miR-21-5p, hsa-miR-7-5p, hsa-miR-148a-3p, hsa-miR-197-3p, hsa-miR-335-5p, hsa-miR-145-5p, hsa-miR-192-5p, hsa-miR-193b-3p, hsa-miR-124-3p, hsa-miR-30a-5p,
hsa-miR-101-3p, hsa-miR-375-3p, hsa-let-7b-5p, hsa-miR-331-3p, hsa-miR-23a-3p, hsa-miR-126-3p, hsa-miR-215-5p, hsa-miR-92b-3p, hsa-miR-877-5p, hsa-miR-30c-5p, hsa-miR-29c-3p, hsa-miR-324-3p, hsa-miR-484, hsa-miR-18a-5p, hsa-miR-96-5p, hsa-miR-26b-5p, hsa-miR-103a-3p, hsa-miR-181b-5p, hsa-miR-361-5p, hsa-miR-128-3p, hsa-miR-155-5p, hsa-miR-15a-5p, hsa-miR-223-3p, hsa-miR-148b-3p, hsa-miR-152-3p,
hsa-miR-217-5p, hsa-miR-99b-5p, hsa-miR-320a-3p, hsa-miR-34a-5p
